# Lhermitte-Duclos disease

Organism: Homo sapiens
Source: Enrichr library Rare Diseases AutoRIF ARCHS4 Predictions
Set type: genes associated with a disease
Resource: https://amp.pharm.mssm.edu/geneshot/

Genes (200):
KDM5C PLEKHM2 INF2 MARK2 PIEZO1 RNF169 FLII FAM168B ZNF592 PRR12 KDM3B DIDO1 CLUH FBRS MOGS AP3D1 TCF20 RAD23B EIF3B INTS1 NFE2L1 UGGT1 NPLOC4 ATRN CERS2
TMEM63B TRAF7 PRKCSH MYH9 ZSWIM8 AGPAT3 CDC42BPB KDM2A PPP1R9B FBXL19 NCOR2 LRRC59 MINK1 ILRUN HIRA PRPF8 RAB35 UBR4 PBX2 PACSIN2 SEC16A ADAR SUPT6H GNB2 DYNC1H1
DVL3 NUCB1 GCN1 CAPN15 GTF3C1 TMEM127 KHNYN U2AF2 TLN1 SP1 SEPTIN9 DHX38 MAZ LRP5 ACTN4 EIF4G1 PPP6R1 HDLBP STRN4 NUMA1 PRRC2A OGFR CARM1 HTT PRRC2B
SNRNP200 RXRA SREBF2 KMT2B MYO9B SCAF1 MCM3AP HCFC1 POM121 BLTP2 ARHGEF11 RNF40 TGOLN2 GLYR1 NEURL4 RPTOR DHX37 ABL1 ISY1-RAB43 BCL9L MLEC INCENP PICALM NELFB UBTF
TATDN2 CABIN1 TAOK2 LARP1 ACIN1 UBE3C SLC39A7 TRAPPC10 ADIPOR2 SMG5 ANAPC2 CENPB TBC1D2B HNRNPUL1 MGAT4B KHSRP WNK1 SBNO2 INPPL1 CLTC CNOT1 ZNF865 PHRF1 SENP3 EEF2
GANAB TRIM28 APH1A PTPN23 PTPA ARHGEF2 AKT1 GBF1 CPSF7 CLPTM1 ERF MPRIP USP19 IGF2R NACC1 SYMPK PKD1P1 TBC1D9B ARHGAP35 FURIN DCAF15 PRPF19 DDB1 CIC NOP9
FAM120A BAG6 WDR81 DLST MAPKAPK2 TRIM25 SKI CNOT3 ATXN1L ZDHHC5 LASP1 SCRIB PTBP1 DNM2 ZC3H7B CANT1 HUWE1 SBF1 BAZ2A ATXN7L3 TMEM259 PLXNB2 ARFGEF2 CMTR1 PLCB3
PCNX3 ATXN2L GATAD2A SMARCD2 DDX17 GAK RP11-958N24.1 REXO1 UPF1 TRIP12 POLR2A XAB2 ANKRD52 GRINA SEC61A1 NDST1 SLC4A2 SRCAP TRRAP HNRNPL PLCG1 CHERP ERGIC1 CCAR2 SRRM2
